521 min post first-cleavage Ce
Caenorhabditis elegans, WormBase development annotations

The time period encompassing the 521st minute post first cleavage at 20 Centigrade with respect to Sulston's lineage tree.

Identifier: WBls:0000632
Parent terms: is a occurrent; is a C. elegans life stage occurring during 3-fold embryo; part of 3-fold embryo Ce

Genes expressed at this stage: WBPaper00040986 (56):
alr-1 ama-1 attf-4 C25D7.10 C50F7.5 cdc-5L ceh-16 ceh-21 ceh-41 ceh-43 ceh-6 cep-1 cnd-1 dhhc-10 die-1 dsl-1 egl-27 egl-5 elt-1 elt-6 eor-1 F21D5.9 fkh-4 gadr-1 ges-1
glp-1 lin-26 lin-39 lsy-27 mab-5 madf-10 mnm-2 moe-3 myrf-2 nfyb-1 nhr-171 nhr-23 nhr-25 nhr-49 nhr-68 nhr-69 pal-1 pgp-3 pha-4 R144.3 rad-54.L2 rbm-26 saeg-2 sdz-28 sup-37
swsn-7 tbx-8 tps-2 ttx-3 unc-130 zip-8
